Organism: Homo sapiens
Source: Alliance of Genome Resources disease annotations
Evidence codes: IAGP association of genotype and phenotype; IEA electronic annotation

Associated genes (2):
- STAT5A (signal transducer and activator of transcription 5A): implicated via orthology, IEA based on stat5a (Dre)
- STAT5B (signal transducer and activator of transcription 5B): implicated via orthology, IEA based on stat5a (Dre) | implicated, IAGP

Disease: growth hormone insensitivity syndrome with immune dysregulation 1
A syndrome that is characterized by short stature due to insensitivity to growth hormone and that has material basis in homozygous mutation in the STAT5B gene on chromosome 17q21.
Identifier: DOID:0080836
Synonyms: GHISID1; growth hormone insensitivity due to postreceptor defect; growth hormone insensitivity syndrome with immune dysregulation 1, autosomal recessive; growth hormone insensitivity with immune dysregulation 1; growth hormone insensitivity with immune dysregulation 1, autosomal recessive; growth hormone insensitivity with immunodeficiency
Parent terms: is a autosomal recessive disease; is a Growth Hormone Insensitivity with Immune Dysregulation
